Organism: Mus musculus
Source: MSigDB 2026.2.Mm, Mammalian Phenotype Ontology

Members (114):
AA467197 Aars1 Actrt3 Ambra1 Anxa11 Ap5z1 Arfip2 Armc3 Atg16l1 Atg3 Atg4b Atg4c Atg9a Atp13a2 Atp5if1 Atp6v0a1 Atpaf1 Bbs4 BC004004 Bcl2l13 Becn1 Becn2 Bhlha15 Bloc1s1 Bnip3l
Cacna2d3 Ccpg1 Cdk5rap1 Cdnf Cel Chchd2 Cilk1 Cisd2 Clcn7 Clec12a Cntnap4 Col8a2 Creg1 Cryab Cryba1 Ct55 Epg5 Fndc5 Fnip1 Fyco1 Gbf1 Grid2 Herc2 Hgsnat Hprt1
Hspb8 Ido1 Il33 Impg2 Kansl1 Khdrbs2 Lamp2 Laptm4b Lhx8 Lrrk2 Magel2 Map1s Mettl21c Mir27a Mtm1 Nek9 Nhlrc1 Nod2 Nrbf2 Opa1 Optn Oxct1 Pfn3 Pfn4 Pik3r4
Pla2g6 Pld1 Pmp22 Ppargc1a Prkn Psap Pten Pthlh Rock1 Rraga Sesn2 Sh3glb2 Slc33a1 Smcr8 Snap29 Spg11 Tecpr1 Tecpr2 Tm9sf5 Tmem106b Tmem138 Tmem175 Tmem184b Tmem41b Top1mt
Trp53inp1 Tsc2 Tubgcp4 Ubap1 Ubr4 Ulk1 Umod Usp19 Usp30 Uvrag Vcp Washc1 Whamm Znfx1

Gene set: MP_ABNORMAL_AUTOPHAGY
abnormal catabolic process involving the degradation of a cell's own components through the lysosomal machinery
Exact source: MP:0008260
